Organism: Drosophila melanogaster
Source: FlyBase phenotype annotations (phenotypic class, or the anatomical structure affected)

Genes whose perturbation gives this phenotype (1):
- mud (mushroom body defect): mud<2> PMID:8313986

Phenotype: abdominal 6 neuroblast NB3-5
Any neuroblast NB3-5 (FBbt:00001375) that is part of some abdominal segment 6 (FBbt:00000027).
Identifier: FBbt:00003602
Synonyms: A6 neuroblast 9; A6 neuroblast NB3-5; abdominal 6 dorso-lateral neuroblast; abdominal 6 neuroblast 9; abdominal 6 neuroblast NB3-5; neuroblast 9 of abdominal segment 6
Parent terms: is a abdominal neuroblast NB3-5; is a anterior abdominal neuroblast; part of abdominal segment 6
